Organism: Mus musculus
Source: Mouse Genome Informatics, Mammalian Phenotype annotations of single-gene genotypes

Genes whose perturbation gives this phenotype (25):
- Bloc1s1 (biogenesis of lysosomal organelles complex-1, subunit 1): Bloc1s1<tm1.1Wli>/Bloc1s1<tm1.1Wli> PMID:25183008
- Bloc1s2 (biogenesis of lysosomal organelles complex-1, subunit 2): Bloc1s2<tm1Wli>/Bloc1s2<tm1Wli> PMID:27719760
- Bloc1s4 (biogenesis of lysosomal organelles complex-1, subunit 4, cappuccino): Bloc1s4<cno>/Bloc1s4<cno> PMID:12576321
- Borcs6 (BLOC-1 related complex subunit 6): Borcs6<tm1.1(KOMP)Vlcg>/Borcs6<tm1.1(KOMP)Vlcg> PMID:35726782
- Cav1 (caveolin 1, caveolae protein): Cav1<tm1Mls>/Cav1<tm1Mls> PMID:11689550
- Cc2d2a (coiled-coil and C2 domain containing 2A): Cc2d2a<tm1Asw>/Cc2d2a<tm1Asw> PMID:24947469
- Dym (dymeclin): Dym<Gt(GTR1.3)1Rul>/Dym<Gt(GTR1.3)1Rul> PMID:18852472
- Gpr107 (G protein-coupled receptor 107): Gpr107<tm1Brs>/Gpr107<tm1Brs> PMID:24849652
- Hap1 (huntingtin-associated protein 1): Hap1<tm1Xjl>/Hap1<tm1Xjl> PMID:24366265
- Kif5a (kinesin family member 5A): Kif5a<tm1Gsn>/Kif5a<tm1Gsn> PMID:21335237
- Kif5b (kinesin family member 5B): Kif5b<tm1Njen>/Kif5b<tm1Njen> PMID:21335237
- Kif5c (kinesin family member 5C): Kif5c<tm2Gsn>/Kif5c<tm2Gsn> PMID:21335237
- Klc1 (kinesin light chain 1): Klc1<tm1Gsn>/Klc1<tm1Gsn> PMID:21335237
- Lrrk2 (leucine-rich repeat kinase 2): Lrrk2<tm1.1Cai>/Lrrk2<tm1.1Cai> PMID:32375042
- Mfsd2a (MFSD2 lysolipid transporter A, lysophospholipid): Mfsd2a<tm1Lex>/Mfsd2a<tm1Lex> PMID:24828040
- Mirc33: Mirc33<em1Smoc>/Mirc33<em1Smoc> PMID:34135859
- Pacsin1 (protein kinase C and casein kinase substrate in neurons 1): Pacsin1<tm1.1Bqu>/Pacsin1<tm1.1Bqu> PMID:21926968
- Plaa (phospholipase A2, activating protein): Plaa<tm1(NCOM)Cmhd>/Plaa<tm1(NCOM)Cmhd> PMID:28413018
- Rab27a (RAB27A, member RAS oncogene family): Rab27a<ash>/Rab27a<ash> PMID:11228153
- Rab29 (RAB29, member RAS oncogene family): Rab29<tm1b(EUCOMM)Wtsi>/Rab29<tm1b(EUCOMM)Wtsi> PMID:32375042
- Rasl10b (RAS-like, family 10, member B): Rasl10b<tm1Eno>/Rasl10b<tm1Eno> PMID:17984325
- Slc26a1 (solute carrier family 26 (sulfate transporter), member 1): Slc26a1<tm1Mark>/Slc26a1<tm1Mark> PMID:20160351
- Steap3 (STEAP family member 3): Steap3<tm1.1Atel>/Steap3<tm1.1Atel> PMID:18617898
- Ston1 (stonin 1): Ston1<tm1.1Tmar>/Ston1<tm1.1Tmar> PMID:26437238
- Tmem268 (transmembrane protein 268): Tmem268<em1Cheyy>/Tmem268<em1Cheyy> PMID:38730209

Further genes annotated to more specific terms (115):
- Ighg2c (immunoglobulin heavy constant gamma 2C)
- Col17a1 (collagen, type XVII, alpha 1)
- Abca13 (ATP-binding cassette, sub-family A member 13)
- Cd209b (CD209b antigen)
- Scarf1 (scavenger receptor class F, member 1)
- Prf1 (perforin 1 (pore forming protein))
- Grk6 (G protein-coupled receptor kinase 6)
- Lyst (lysosomal trafficking regulator)
- Arcn1 (archain 1)
- Mfge8 (milk fat globule EGF and factor V/VIII domain containing)
- Cd36 (CD36 molecule)
- Ffar2 (free fatty acid receptor 2)
- Lta (lymphotoxin A)
- Trem2 (triggering receptor expressed on myeloid cells 2)
- Hck (Hck proto-oncogene, Src family tyrosine kinase)
- Spic (Spi-C transcription factor (Spi-1/PU.1 related))
- Ormdl3 (ORM1-like 3 (S. cerevisiae))
- Mir142 (microRNA 142)
- Cebpb (CCAAT/enhancer binding protein beta)
- Golga2 (golgin A2)
- Ndst2 (N-deacetylase/N-sulfotransferase (heparan glucosaminyl) 2)
- Ip6k1 (inositol hexaphosphate kinase 1)
- Muc5b (mucin 5, subtype B, tracheobronchial)
- Cd44 (CD44 antigen)
- Eps15l1 (EGFR pathway substrate 15-like 1)
- Mmp24 (matrix metallopeptidase 24)
- Pgap3 (post-GPI attachment to proteins 3)
- Rasa4 (RAS p21 protein activator 4)
- Fcgr1 (Fc receptor, IgG, high affinity I)
- Elovl4 (ELOVL fatty acid elongase 4)
- Stx11 (syntaxin 11)
- Trpv2 (transient receptor potential cation channel, subfamily V, member 2)
- Plp2 (proteolipid protein 2)
- Nckap1l (NCK associated protein 1 like)
- Lgals3 (lectin, galactose binding, soluble 3)
- Nod2 (nucleotide-binding oligomerization domain containing 2)
- Dusp1 (dual specificity phosphatase 1)
- Nf1 (neurofibromin 1)
- Sh3glb2 (SH3-domain GRB2-like endophilin B2)
- Spred1 (sprouty protein with EVH-1 domain 1, related sequence)
- Pla2g3 (phospholipase A2, group III)
- Stxbp2 (syntaxin binding protein 2)
- Gfi1 (growth factor independent 1 transcription repressor)
- Lilrb4a (leukocyte immunoglobulin-like receptor, subfamily B, member 4A)
- Vps13b (vacuolar protein sorting 13B)
- Pfn3 (profilin 3)
- Ccr3 (C-C motif chemokine receptor 3)
- Ptgdr (prostaglandin D receptor)
- Pla2g4a (phospholipase A2, group IVA (cytosolic, calcium-dependent))
- Cd47 (CD47 antigen (Rh-related antigen, integrin-associated signal transducer))
- Pfn4 (profilin family, member 4)
- Ppfia3 (protein tyrosine phosphatase, receptor type, f polypeptide (PTPRF), interacting protein (liprin), alpha 3)
- Btk (Bruton agammaglobulinemia tyrosine kinase)
- Milr1 (mast cell immunoglobulin like receptor 1)
- Timd4 (T cell immunoglobulin and mucin domain containing 4)
- Atm (ataxia telangiectasia mutated)
- Ptprc (protein tyrosine phosphatase receptor type C)
- Tnf (tumor necrosis factor)
- Tbc1d24 (TBC1 domain family, member 24)
- Inpp5d (inositol polyphosphate-5-phosphatase D)
- Pten (phosphatase and tensin homolog)
- Stim1 (stromal interaction molecule 1)
- Abca1 (ATP-binding cassette, sub-family A member 1)
- Sh3bp2 (SH3-domain binding protein 2)
- Trib3 (tribbles pseudokinase 3)
- Coro1a (coronin, actin binding protein 1A)
- Adora3 (adenosine A3 receptor)
- Pla2g5 (phospholipase A2, group V)
- Padi4 (peptidyl arginine deiminase, type IV)
- Anxa1 (annexin A1)
- Fcgr3 (Fc receptor, IgG, low affinity III)
- Siglec1 (sialic acid binding Ig-like lectin 1, sialoadhesin)
- Capg (capping actin protein, gelsolin like)
- Gab2 (growth factor receptor bound protein 2-associated protein 2)
- Mapkapk2 (MAP kinase-activated protein kinase 2)
- Stx3 (syntaxin 3)
- Plau (plasminogen activator, urokinase)
- Syk (spleen tyrosine kinase)
- Rhoh (ras homolog family member H)
- Marco (macrophage receptor with collagenous structure)
- Tgm2 (transglutaminase 2, C polypeptide)
- Clec4n (C-type lectin domain family 4, member n)
- Stat1 (signal transducer and activator of transcription 1)
- Orai2 (ORAI calcium release-activated calcium modulator 2)
- Setd1a (SET domain containing 1A)
- Mrgprb2 (MAS-related GPR, member B2)
- Csf2ra (colony stimulating factor 2 receptor, alpha, low-affinity (granulocyte-macrophage))
- Litaf (LPS-induced TN factor)
- Smap1 (small ArfGAP 1)
- Plaur (plasminogen activator, urokinase receptor)
- Ticam1 (TIR domain containing adaptor molecule 1)
- Ptx3 (pentraxin related gene)
- Lat2 (linker for activation of T cells family, member 2)
- Slc9a9 (solute carrier family 9 (sodium/hydrogen exchanger), member 9)
- Mex3b (mex3 RNA binding family member B)
- Vps41 (VPS41 HOPS complex subunit)
- Fcer1g (Fc receptor, IgE, high affinity I, gamma polypeptide)
- Clic4 (chloride intracellular channel 4)
- Clrn1 (clarin 1)
- Fasl (Fas ligand)
- Yif1b (Yip1 interacting factor homolog B (S. cerevisiae))
- Vamp8 (vesicle-associated membrane protein 8)
- Kit (Kit proto-oncogene receptor tyrosine kinase)
- Ap5z1 (adaptor-related protein complex 5, zeta 1 subunit)
- Ier3 (immediate early response 3)
- Pak1 (p21 (RAC1) activated kinase 1)
- Relb (Relb proto-oncogene, NFKB subunit)
- Col13a1 (collagen, type XIII, alpha 1)
- Il36g (interleukin 36G)
- Cd93 (CD93 antigen)
- Itgam (integrin alpha M)
- Ptgds (prostaglandin D2 synthase (brain))
- Clcn3 (chloride channel, voltage-sensitive 3)
- Plcg2 (phospholipase C, gamma 2)
- Slc12a2 (solute carrier family 12, member 2)

Phenotype: abnormal vesicle-mediated transport
anomaly in the directed movement of substances, either within a vesicle or in the vesicle membrane, into, out of or within a cell
Identifier: MP:0008546
Synonyms: abnormal vesicle trafficking; abnormal vesicle transport; abnormal vesicular trafficking; abnormal vesicular transport
Parent terms: is a abnormal cell physiology
Child terms with annotated genes: impaired macrophage phagocytosis (48); impaired neutrophil phagocytosis (14); abnormal exocytosis (47); abnormal Golgi vesicle transport (10); abnormal endocytosis (10)
